Organism: Homo sapiens
Source: Probes & Drugs

Targets (9):
- MAPK8 (mitogen-activated protein kinase 8): inhibitor; biochemical pActivity 6.72
- MAPK14 (mitogen-activated protein kinase 14): inhibitor; biochemical pActivity 8.89; cellular pActivity 7.3; drug target
- MAPK10 (mitogen-activated protein kinase 10): inhibitor; biochemical pActivity 7.72
- RPS6KA4 (ribosomal protein S6 kinase A4): biochemical pActivity 6.82
- MAPK11 (mitogen-activated protein kinase 11): inhibitor; biochemical pActivity 6.92
- RPS6KA3 (ribosomal protein S6 kinase A3): biochemical pActivity 6.52
- NLK (nemo like kinase): biochemical pActivity 6.77
- CSNK1E (casein kinase 1 epsilon): biochemical pActivity 6.58
- MAPK9 (mitogen-activated protein kinase 9): inhibitor; biochemical pActivity 7.8

Compound: PAMAPIMOD
